# NADK

Organism: Homo sapiens
Source: Harmonizome dataset Pathway Commons Protein-Protein Interactions
Set type: interacting protein
Association: protein-protein associations from low-throughput or high-throughput protein-protein interaction data
Measurement: association by data aggregation

NAD kinase. NADK catalyzes the transfer of a phosphate group from ATP to NAD to generate NADP, which in its reduced form acts as an electron donor for biosynthetic reactions (Lerner et al., 2001 [PubMed 11594753]).[supplied by OMIM, Mar 2008] (NCBI Entrez Gene Database, 65220)

Genes (175):
ABLIM1, AFDN, AGAP3, AKT1S1, AMPD2, ARAF, ARHGEF2, BAD, BAIAP2, BCAR1, BLTP3B, BRAF, C1QBP, CAMKK1, CBL, CCDC6, CDC25C, CDC42EP1, CDK16, CDK17, CDK18, CEP170, CEP170B, CEP250, CGN,
CLASP1, CLASP2, CRTC1, CRTC2, CRTC3, CSNK1A1, CYFIP2, CYLD, DCAF7, DDX6, DENND1A, DENND4A, DENND4C, DMTN, DOCK11, EDC3, EEF1G, EIF4E2, EPB41L3, EXO1, FAM53C, FOXO3, GAPVD1, GARRE1, GIGYF1,
GIGYF2, GLRX3, GRB2, GRIP1, HDAC4, HDAC5, HDAC7, HGS, HSPA8, IRS2, IRS4, KIAA0930, KIAA1671, KIF1B, KIF1C, KIF23, KIF5B, KLC1, KLC2, KLC3, KLC4, KSR1, LARP1, LIMA1, LMO7,
LNX1, LSR, LUZP1, MAP2K1, MAP2K2, MAP3K2, MARK1, MARK2, MARK3, MAST2, MAST3, MTMR12, MTREX, NAV1, NCKAP1, NCKIPSD, NELFA, NELFB, NF1, NRF1, NUDT18, OSBPL3, PAK4, PARD3, PARP8,
PDZD11, PFKFB2, PHLDB2, PI4KB, PIK3C2A, PKP2, PLEKHA5, PLEKHA7, PPFIA1, PPFIBP1, PPM1H, PPP2R5D, PRKCI, PTPN13, PTPN14, PUM1, R3HDM1, R3HDM2, RAB11FIP1, RAB11FIP2, RABEP1, RAF1, RALGPS2, RAPGEF6, RASAL2,
RASSF8, REEP1, REEP4, RICTOR, RTKN, SACK1B, SAMD4A, SAMD4B, SH3PXD2A, SH3RF1, SH3RF3, SHKBP1, SHROOM2, SHROOM3, SIPA1L3, SLC25A6, SORBS1, SORBS2, SRGAP2, STAM, STK3, TANC2, TBC1D1, TBC1D22A, TBC1D22B,
TBC1D4, TBC1D5, TIAM1, TP53BP2, TPD52L1, TRIM32, TRIP11, TSC1, TSC2, TTC28, UBC, USP54, USP8, VAMP8, VIPAS39, VPS33B, WNK1, YWHAB, YWHAE, YWHAG, YWHAH, YWHAQ, YWHAZ, ZCCHC8, ZFP36L2

Link: http://www.ncbi.nlm.nih.gov/gene/65220
